# Kindler syndrome

Organism: Mus musculus
Source: Alliance of Genome Resources disease annotations
Evidence codes: IEA electronic annotation; TAS traceable author statement

A skin disease characterized by congenital blistering, skin atrophy, photosensitivity, skin fragility, and scaling.

Associated genes (3):
- Fermt1 (fermitin family member 1): implicated via orthology, IEA based on FERMT1 (Hsa), unc-112 (Cel) | implicated, TAS (Fermt1<tm1Ref>) PMID:19057668
- Fermt2 (fermitin family member 2): implicated via orthology, IEA based on unc-112 (Cel)
- Fermt3 (fermitin family member 3): implicated via orthology, IEA based on unc-112 (Cel)

Identifier: DOID:0060472
Synonyms: Bullous acrokeratotic poikiloderma of kindler and weary; Congenital bullous poikiloderma; FERMT1-RELATED CONDITION; FERMT1-RELATED DISORDERS; hereditary acrokeratotic poikiloderma of Kindler-Weary; Kindler's syndrome
Parent terms: is a epidermolysis bullosa; is a photosensitivity disease; is a periodontal disease; is a Blister
